patterned macular dystrophy 2
Mus musculus, Alliance of Genome Resources disease annotations

A patterned macular dystrophy characterized by bilateral accumulation of pigmented or yellowish material at the level of the retinal pigment epithelium in lesions that resemble the wings of a butterfly that has material basis in heterozygous mutation in the CTNNA1 gene on chromosome 5q31.

Identifier: DOID:0060864
Synonyms: butterfly-shaped pigmentary macular dystrophy 2; butterfly-shaped pigmentary maculary dystrophy 2; MDPT2
Parent terms: is a patterned macular dystrophy
Evidence codes: IEA electronic annotation; TAS traceable author statement

Associated genes (1):
- Ctnna1 (catenin alpha 1): implicated, TAS (Ctnna1<Tvrm5>) PMID:26691986 | implicated via orthology, IEA based on CTNNA1 (Hsa)
